Organism: Dictyostelium discoideum
Source: Gene Ontology annotations
Aspect: biological process
Evidence codes: IBA biological aspect of ancestor

Genes annotated directly (3):
- DDB_G0290591 (winged helix DNA-binding domain-containing protein): involved in, IBA
- DDB_G0279565 (hypothetical protein): involved in, IBA
- gtf3c5 (transcription factor IIIC-epsilon subunit): involved in, IBA

GO term: 5S class rRNA transcription by RNA polymerase III
The synthesis of 5S ribosomal RNA (rRNA), or an equivalent rRNA, from a DNA template by RNA polymerase III (Pol III), originating at a type 1 RNA polymerase III promoter.
Identifier: GO:0042791
Synonyms: 5S rRNA transcription
Parent terms: is a transcription by RNA polymerase III; is a rRNA transcription
